# proprioception

Organism: Rattus norvegicus
Source: Gene Ontology annotations
Aspect: biological process
Evidence codes: IEA electronic annotation; ISO sequence orthology; ISS sequence or structural similarity

The series of events by which an organism senses the position, location, orientation, and movement of the body and its parts. Proprioception is mediated by proprioceptors, sensory nerve terminals found in muscles, tendons, and joint capsules, which give information concerning movements and position of the body. The receptors in the labyrinth are sometimes also considered proprioceptors.

Genes annotated directly (4):
- Fxn (frataxin): acts upstream of or within, ISO
- Gbx1 (gastrulation brain homeobox 1): acts upstream of or within, ISO
- Tmem150c (transmembrane protein 150C): involved in, ISS; IEA; ISO
- Mecp2 (methyl CpG binding protein 2): acts upstream of or within, ISO

Further genes annotated to more specific terms (1):
- Pou4f1 (POU class 4 homeobox 1)

Identifier: GO:0019230
Parent terms: is a sensory perception; part of neuromuscular process controlling posture
Child terms with annotated genes: proprioception involved in equilibrioception (1)
